microRNA set: RNPS1
Species: Homo sapiens
Database: miEAA, NPInter precursor

microRNAs (2):
hsa-mir-1296, hsa-mir-30c-1
